Phenotype: B cell
Species: Danio rerio
Database: ZFIN single-gene phenotypes, by affected structure or process
Description: A type of lymphocyte whose defining characteristic is the expression of an immunoglobulin complex.
Identifier: ZFA:0009142
Synonyms: B lymphocyte; B-cell; B-lymphocyte
Parent terms: is a lymphocyte
Child terms with annotated genes: mature B cell (2)
Aspect: zebrafish anatomy

Genes whose perturbation gives this phenotype (1):
- runx1 (RUNX family transcription factor 1): (apoptotic process increased occurrence) runx1<hg1/hg1>; zf411Tg ZDB-PUB-180727-5

Further genes annotated to more specific terms (2):
il2rga, rag1
